Organism: Homo sapiens
Source: Probes & Drugs

Targets (4):
- GAA (alpha glucosidase): biochemical pActivity 5.2
- L3MBTL1 (L3MBTL histone methyl-lysine binding protein 1): biochemical pActivity 5.6
- MAPT (microtubule associated protein tau): biochemical pActivity 4.55
- RORC (RAR related orphan receptor C): biochemical pActivity 4.7

Compound: PD229243
